Organism: Homo sapiens
Source: Probes & Drugs

Targets (11):
- RAD51 (RAD51 recombinase): biochemical pActivity 5.93
- MITF (melanocyte inducing transcription factor): cellular pActivity 5.16
- KDM4E (lysine demethylase 4E): biochemical pActivity 4.9
- APAF1 (apoptotic peptidase activating factor 1): biochemical pActivity 4.85
- FBXO3 (F-box protein 3): biochemical pActivity 5.35
- DNAB: biochemical pActivity 5.71
- MAPT (microtubule associated protein tau): biochemical pActivity 4.85
- RORC (RAR related orphan receptor C): biochemical pActivity 4.55
- NSD2 (nuclear receptor binding SET domain protein 2): biochemical pActivity 4.79
- ATM (ATM serine/threonine kinase): biochemical pActivity 4.45
- MPI (mannose phosphate isomerase): biochemical pActivity 4.85

Compound: WAY-312166
